# Mixed Dementia

Organism: Homo sapiens
Source: Harmonizome dataset DisGeNET Gene-Disease Associations
Set type: disease
Association: gene-disease associations curated from genetic association studies
Measurement: genetic association by data aggregation from genome-wide association and other genetic association studies

Genes (12):
- ACTB (actin beta)
- ADIPOQ (adiponectin, C1Q and collagen domain containing)
- APOE (apolipoprotein E)
- BCHE (butyrylcholinesterase)
- CHAT (choline O-acetyltransferase)
- CHIT1 (chitinase 1)
- CRP (C-reactive protein)
- GRIA2 (glutamate ionotropic receptor AMPA type subunit 2)
- GRM2 (glutamate metabotropic receptor 2)
- IL10 (interleukin 10)
- PHB2 (prohibitin 2)
- PON1 (paraoxonase 1)

Link: https://www.disgenet.org/browser/0/1/0/C3532942
